resistance to chemicals: decreased (4-methylcyclohexanemethanol)
Saccharomyces cerevisiae S288C, Saccharomyces Genome Database phenotype annotations

Parent terms: is a resistance to chemicals: decreased

Genes whose perturbation gives this phenotype (340):
- RTN2 (Rtn2p): null, systematic mutation set PMID:33109726
- MRPL1: null, systematic mutation set PMID:33109726
- ISM1: null, systematic mutation set PMID:33109726
- MOG1: null, systematic mutation set PMID:33109726
- MMS4: null, systematic mutation set PMID:33109726
- XYL2: null, systematic mutation set PMID:33109726
- ILV6: null, systematic mutation set PMID:33109726
- MRPL11: null, systematic mutation set PMID:33109726
- MSE1: null, systematic mutation set PMID:33109726
- ETR1: null, systematic mutation set PMID:33109726
- AYR1: null, systematic mutation set PMID:33109726
- ISA2: null, systematic mutation set PMID:33109726
- CTF8: null, systematic mutation set PMID:33109726
- OCA4: null, systematic mutation set PMID:33109726
- MRF1: null, systematic mutation set PMID:33109726
- YOS9: null, systematic mutation set PMID:33109726
- TRP4: null, classical genetics, sensitivity to MCHM is not rescued by additional supplementation of tryptophan, tyrosine, and phenyl PMID:33109726; null, systematic mutation set PMID:33109726
- SNQ2 (ATP-binding cassette transporter SNQ2): null, systematic mutation set PMID:33109726
- KRE28: null, systematic mutation set PMID:33109726
- RRG1: null, systematic mutation set PMID:33109726
- RPS26B: null, systematic mutation set PMID:33109726
- ACL1: null, systematic mutation set PMID:33109726
- POC4: null, systematic mutation set PMID:33109726
- PEX32: null, systematic mutation set PMID:33109726
- RSM25: null, systematic mutation set PMID:33109726
- DBF2: null, systematic mutation set PMID:33109726
- PRO1: null, systematic mutation set PMID:33109726
- ATP7: null, systematic mutation set PMID:33109726
- SHE1: null, systematic mutation set PMID:33109726
- SIW14: null, systematic mutation set PMID:33109726
- BUD30 (Dubious open reading frame; unlikely to encode a functional protein, based on available experimental and comparative sequence data; not conserved in closely related Saccharomyces species; 96% of ORF overlaps the verified gene RPC53; diploid mutant displays a weak budding pattern phenotype in a systematic assay): null, systematic mutation set PMID:33109726
- MRPL13: null, systematic mutation set PMID:33109726
- OCA6: null, systematic mutation set PMID:33109726
- RPS9B: null, systematic mutation set PMID:33109726
- YIH1 (Yih1p): null, systematic mutation set PMID:33109726
- ERG28: null, systematic mutation set PMID:33109726
- GSH2: null, classical genetics, increased sensitivity to MCHM; growth is partially rescued by addition of glycine, GSH, N-acetyl cys PMID:41258520
- MDM31: null, systematic mutation set PMID:33109726
- MRPS16: null, systematic mutation set PMID:33109726
- MCK1: null, systematic mutation set PMID:33109726
- MSM1: null, systematic mutation set PMID:33109726
- TRP5 (tryptophan synthase TRP5): null, classical genetics, sensitivity to MCHM is not rescued by additional supplementation of tryptophan, tyrosine, and phenyl PMID:33109726; null, systematic mutation set PMID:33109726
- ATP14: null, systematic mutation set PMID:33109726
- RPB4: null, systematic mutation set PMID:33109726
- SLM5: null, systematic mutation set PMID:33109726
- CTK1 (cyclin-dependent serine/threonine protein kinase CTK1): null, systematic mutation set PMID:33109726
- RRT12: null, systematic mutation set PMID:33109726
- PHO84: null, systematic mutation set PMID:33109726
- MAF1: null, systematic mutation set PMID:33109726
- RMD9: null, systematic mutation set PMID:33109726
- IRC3 (double-stranded DNA-dependent ATPase): null, systematic mutation set PMID:33109726
- MRP51: null, systematic mutation set PMID:33109726
- MRPL28 (mitochondrial 54S ribosomal protein mL40 MRPL28): null, systematic mutation set PMID:33109726
- SOH1: null, systematic mutation set PMID:33109726
- OST4: null, systematic mutation set PMID:33109726
- POS5: null, systematic mutation set PMID:33109726
- MRX1: null, systematic mutation set PMID:33109726
- MRT4: null, systematic mutation set PMID:33109726
- AIM22: null, systematic mutation set PMID:33109726
- MRP20: null, systematic mutation set PMID:33109726
- HPR1: null, systematic mutation set PMID:33109726
- MEF1: null, systematic mutation set PMID:33109726
- ILV1: null, systematic mutation set PMID:33109726
- YCR049C: null, systematic mutation set PMID:33109726
- ERG5: null, systematic mutation set PMID:33109726
- CNM67: null, systematic mutation set PMID:33109726
- BAP2: null, systematic mutation set PMID:33109726
- PRS1: null, systematic mutation set PMID:33109726
- BUD32: null, systematic mutation set PMID:33109726
- VMA6: null, systematic mutation set PMID:33109726
- SEC66: null, systematic mutation set PMID:33109726
- ARC1: null, systematic mutation set PMID:33109726
- NUP84: null, systematic mutation set PMID:33109726
- SAM3: null, classical genetics, increased sensitivity to MCHM in the S288C null mutant but not in the YJM789 background PMID:41258520
- MTC4: null, systematic mutation set PMID:33109726
- PFK2 (6-phosphofructokinase subunit beta): null, systematic mutation set PMID:33109726
- RAD57: null, systematic mutation set PMID:33109726
- YML094C-A: null, systematic mutation set PMID:33109726
- SKY1: null, systematic mutation set PMID:33109726
- BAP3: null, systematic mutation set PMID:33109726
- SST2 (GTPase-activating protein SST2): null, systematic mutation set PMID:33109726
- BEM1: null, systematic mutation set PMID:33109726
- MRPL37: null, systematic mutation set PMID:33109726
- YHI9: null, systematic mutation set PMID:33109726
- PDB1: null, systematic mutation set PMID:33109726
- PTK2: null, systematic mutation set PMID:33109726
- RTT103: null, systematic mutation set PMID:33109726
- YBR292C: null, systematic mutation set PMID:33109726
- TKL1: null, systematic mutation set PMID:33109726
- ATP11: null, systematic mutation set PMID:33109726
- MTC6: null, systematic mutation set PMID:33109726
- SAM1: null, systematic mutation set PMID:33109726
- HTL1 (Htl1p): null, systematic mutation set PMID:33109726
- TSR2: null, systematic mutation set PMID:33109726
- MRPS12: null, systematic mutation set PMID:33109726
- NIP100: null, systematic mutation set PMID:33109726
- GLR1: null, classical genetics, increased sensitivity to MCHM; growth is partially rescued by addition of glycine, GSH, N-acetyl cys PMID:41258520
- MRPL4: null, systematic mutation set PMID:33109726
- SAC1 (phosphatidylinositol-3-phosphatase SAC1): null, systematic mutation set PMID:33109726
- RPL1B: null, systematic mutation set PMID:33109726
- SLM4: null, systematic mutation set PMID:33109726
- MRPL35: null, systematic mutation set PMID:33109726
- IRA2: null, systematic mutation set PMID:33109726
- ARF1 (Arf family GTPase ARF1): null, systematic mutation set PMID:33109726
- FRT1: null, systematic mutation set PMID:33109726
- VVS1: null, systematic mutation set PMID:33109726
- YBR259W (uncharacterized protein): null, systematic mutation set PMID:33109726
- RAD50: null, systematic mutation set PMID:33109726
- ISA1 (Fe-binding Fe/S cluster assembly protein ISA1): null, systematic mutation set PMID:33109726
- MTC2 (Mtc2p): null, systematic mutation set PMID:33109726
- MSN5: null, systematic mutation set PMID:33109726
- MET22: null, systematic mutation set PMID:33109726
- PHO86: null, systematic mutation set PMID:33109726
- MDM12: null, systematic mutation set PMID:33109726
- PET191: null, systematic mutation set PMID:33109726
- CGI121: null, systematic mutation set PMID:33109726
- GRX5: null, systematic mutation set PMID:33109726
- VMA13: null, classical genetics, sensitivity to MCHM is rescued by treatment with 10 mM glutathione PMID:33109726; null, systematic mutation set PMID:33109726
- YIL014C-A: null, systematic mutation set PMID:33109726
- GTF1: null, systematic mutation set PMID:33109726
- SLC1 (1-acylglycerol-3-phosphate O-acyltransferase SLC1): null, systematic mutation set PMID:33109726
- ARO1: null, classical genetics PMID:33109726; null, systematic mutation set PMID:33109726
- APN1 (DNA-(apurinic or apyrimidinic site) lyase APN1): null, systematic mutation set PMID:33109726
- MOT3: null, systematic mutation set PMID:33109726
- RAI1: null, systematic mutation set PMID:33109726
- VMA16: null, systematic mutation set PMID:33109726
- FEN2: null, systematic mutation set PMID:33109726
- SRB5: null, systematic mutation set PMID:33109726
- YDR417C: null, systematic mutation set PMID:33109726
- TVS1: null, systematic mutation set PMID:33109726
- PRM7: null, systematic mutation set PMID:33109726
- MSF1: null, systematic mutation set PMID:33109726
- TMA64: null, systematic mutation set PMID:33109726
- YPR099C: null, systematic mutation set PMID:33109726
- MDM10: null, systematic mutation set PMID:33109726
- ERG6: null, systematic mutation set PMID:33109726
- SUV3: null, systematic mutation set PMID:33109726
- PHO2: null, systematic mutation set PMID:33109726
- RRG7: null, systematic mutation set PMID:33109726
- CTK3: null, systematic mutation set PMID:33109726
- DOC1: null, systematic mutation set PMID:33109726
- REG1: null, systematic mutation set PMID:33109726
- APQ13: null, systematic mutation set PMID:33109726
- PPT2 (holo-): null, systematic mutation set PMID:33109726
- ENV11: null, systematic mutation set PMID:33109726
- FYV4: null, systematic mutation set PMID:33109726
- COX9: null, systematic mutation set PMID:33109726
- LPD1: null, systematic mutation set PMID:33109726
- VMA7: null, classical genetics, sensitivity to MCHM is rescued by treatment with 10 mM glutathione PMID:33109726; null, systematic mutation set PMID:33109726
- PTC6: null, systematic mutation set PMID:33109726
- TUF1: null, systematic mutation set PMID:33109726
- SKN7: null, systematic mutation set PMID:33109726
- MET7: null, systematic mutation set PMID:33109726
- RPS25A: null, systematic mutation set PMID:33109726
- SWD3: null, systematic mutation set PMID:33109726
- LDB19: null, systematic mutation set PMID:33109726
- SOD1: null, classical genetics, increased sensitivity to MCHM; growth is partially rescued by addition of glycine, GSH, N-acetyl cys PMID:41258520
- VID24: null, systematic mutation set PMID:33109726
- SPC72: null, systematic mutation set PMID:33109726
- CKA1: null, systematic mutation set PMID:33109726
- ARO2: null, systematic mutation set PMID:33109726
- MRPL49: null, systematic mutation set PMID:33109726
- STP1: null, systematic mutation set PMID:33109726
- CSG2: null, systematic mutation set PMID:33109726
- BCY1: null, systematic mutation set PMID:33109726
- TGL2: null, systematic mutation set PMID:33109726
- RPE1: null, systematic mutation set PMID:33109726
- YJR018W: null, systematic mutation set PMID:33109726
- YMR099C: null, systematic mutation set PMID:33109726
- ROM2: null, systematic mutation set PMID:33109726
- MTC5: null, systematic mutation set PMID:33109726
- RNR4: null, systematic mutation set PMID:33109726
- YDR114C: null, systematic mutation set PMID:33109726
- MMM1 (ERMES complex subunit MMM1): null, systematic mutation set PMID:33109726
- SER2: null, systematic mutation set PMID:33109726
- BUB1: null, systematic mutation set PMID:33109726
- LEU3: null, systematic mutation set PMID:33109726
- UME6: null, systematic mutation set PMID:33109726
- ADK1: null, systematic mutation set PMID:33109726
- ERG2: null, systematic mutation set PMID:33109726
- BUD27: null, systematic mutation set PMID:33109726
- PPH3: null, systematic mutation set PMID:33109726
- PET100: null, systematic mutation set PMID:33109726
- HEM14: null, systematic mutation set PMID:33109726
- SCJ1: null, systematic mutation set PMID:33109726
- URE2: null, systematic mutation set PMID:33109726
- ERT1 (Ert1p): null, systematic mutation set PMID:33109726
- LSM1: null, systematic mutation set PMID:33109726
- RAD16: null, systematic mutation set PMID:33109726
- UGO1: null, systematic mutation set PMID:33109726
- GLE2: null, systematic mutation set PMID:33109726
- MRPL24: null, systematic mutation set PMID:33109726
- SWI4: null, systematic mutation set PMID:33109726
- VMA21: null, systematic mutation set PMID:33109726
- BEM2 (GTPase-activating protein BEM2): null, systematic mutation set PMID:33109726
- RNR1: null, systematic mutation set PMID:33109726
- BUD19: null, systematic mutation set PMID:33109726
- RAD55: null, systematic mutation set PMID:33109726
- CYB5: null, systematic mutation set PMID:33109726
- VMA11: null, systematic mutation set PMID:33109726
- TYR1: null, systematic mutation set PMID:33109726
- HEM25 (Hem25p): null, systematic mutation set PMID:33109726
- MSY1: null, systematic mutation set PMID:33109726
- ATP5: null, systematic mutation set PMID:33109726
- MRPS28: null, systematic mutation set PMID:33109726
- SNF2: null, systematic mutation set PMID:33109726
- FLO10: null, classical genetics, increased sensitivity to MCHM in the S288C null mutant but not in the YJM789 background PMID:41258520
- IMP21: null, systematic mutation set PMID:33109726
- MRPL31: null, systematic mutation set PMID:33109726
- FUN12: null, systematic mutation set PMID:33109726
- SLM3: null, systematic mutation set PMID:33109726
- VPH2: null, classical genetics, sensitivity to MCHM is rescued by treatment with 10 mM glutathione PMID:33109726; null, systematic mutation set PMID:33109726
- GGC1: null, systematic mutation set PMID:33109726
- ARO3: null, systematic mutation set PMID:33109726
- CDC40: null, systematic mutation set PMID:33109726
- RGI2: null, systematic mutation set PMID:33109726
- POL32: null, systematic mutation set PMID:33109726
- TRK1: null, systematic mutation set PMID:33109726
- VMA8: null, systematic mutation set PMID:33109726
- MSR1: null, systematic mutation set PMID:33109726
- MGR2: null, systematic mutation set PMID:33109726
- TPS2: null, systematic mutation set PMID:33109726
- YDJ1: null, systematic mutation set PMID:33109726
- FUM1: null, systematic mutation set PMID:33109726
- RPA12: null, systematic mutation set PMID:33109726
- PRE9: null, systematic mutation set PMID:33109726
- ERG24: null, systematic mutation set PMID:33109726
- FLO1: null, classical genetics, increased sensitivity to MCHM in the S288C null mutant but not in the YJM789 background PMID:41258520
- YBR196C-A: null, systematic mutation set PMID:33109726
- RSM18 (mitochondrial 37S ribosomal protein bS18m RSM18): null, systematic mutation set PMID:33109726
- DAL81: null, systematic mutation set PMID:33109726
- MAL31: null, classical genetics, increased sensitivity to MCHM in the S288C null mutant but only minor effects in the YJM789 backgrou PMID:41258520
- MRPL9: null, systematic mutation set PMID:33109726
- PET8: null, systematic mutation set PMID:33109726
- YME1: null, systematic mutation set PMID:33109726
- PCT1: null, systematic mutation set PMID:33109726
- MRPL38: null, systematic mutation set PMID:33109726
- RIM1: null, systematic mutation set PMID:33109726
- MSD1: null, systematic mutation set PMID:33109726
- DLT1: null, systematic mutation set PMID:33109726
- UBR1: null, systematic mutation set PMID:33109726
- TRP2: null, classical genetics, sensitivity to MCHM is not rescued by additional supplementation of tryptophan, tyrosine, and phenyl PMID:33109726; null, systematic mutation set PMID:33109726
- PER1: null, systematic mutation set PMID:33109726
- HIM1: null, systematic mutation set PMID:33109726
- YBR134W: null, systematic mutation set PMID:33109726
- CAX4: null, systematic mutation set PMID:33109726
- VAM6: null, systematic mutation set PMID:33109726
- UAF30: null, systematic mutation set PMID:33109726
- ERG3: null, systematic mutation set PMID:33109726
- SPT20: null, systematic mutation set PMID:33109726
- GUA1: null, systematic mutation set PMID:33109726
- MRPL40: null, systematic mutation set PMID:33109726
- LTE1: null, systematic mutation set PMID:33109726
- MSW1: null, systematic mutation set PMID:33109726
- SWI6: null, systematic mutation set PMID:33109726
- GLO3 (ADP-ribosylation factor GTPase-activating protein): null, systematic mutation set PMID:33109726
- MRX14: null, systematic mutation set PMID:33109726
- GEX2: null, classical genetics, increased sensitivity to MCHM in the S288C null mutant but only slightly more sensitive in the YJM78 PMID:41258520
- MRPL17: null, systematic mutation set PMID:33109726
- SRF1: null, systematic mutation set PMID:33109726
- PSY4: null, systematic mutation set PMID:33109726
- TAT1: null, systematic mutation set PMID:33109726
- RRF1: null, systematic mutation set PMID:33109726
- RRN10: null, systematic mutation set PMID:33109726
- GND1: null, systematic mutation set PMID:33109726
- VMA1: null, systematic mutation set PMID:33109726
- CHO1: null, systematic mutation set PMID:33109726
- VMA22: null, systematic mutation set PMID:33109726
- RGD1: null, systematic mutation set PMID:33109726
- ATP15: null, systematic mutation set PMID:33109726
- NSR1: null, systematic mutation set PMID:33109726
- PAR32: null, systematic mutation set PMID:33109726
- FYV6: null, systematic mutation set PMID:33109726
- UPF3: null, systematic mutation set PMID:33109726
- MRPL8: null, systematic mutation set PMID:33109726
- KES1: null, systematic mutation set PMID:33109726
- MHR1: null, systematic mutation set PMID:33109726
- GLY1: null, systematic mutation set PMID:33109726
- MNN10: null, systematic mutation set PMID:33109726
- RIC1: null, systematic mutation set PMID:33109726
- ABF2: null, systematic mutation set PMID:33109726
- RAX2: null, systematic mutation set PMID:33109726
- YJR114W: null, systematic mutation set PMID:33109726
- AEP3: null, systematic mutation set PMID:33109726
- YDR442W: null, systematic mutation set PMID:33109726
- GCR2: null, systematic mutation set PMID:33109726
- YGL218W: null, systematic mutation set PMID:33109726
- VMA5: null, classical genetics, sensitivity to MCHM is rescued by treatment with 10 mM glutathione PMID:33109726
- MRPS35: null, systematic mutation set PMID:33109726
- SNF1: null, systematic mutation set PMID:33109726
- TPD3: null, systematic mutation set PMID:33109726
- ARO7: null, systematic mutation set PMID:33109726
- RSM22: null, systematic mutation set PMID:33109726
- IBA57: null, systematic mutation set PMID:33109726
- PHO85: null, systematic mutation set PMID:33109726
- YML122C: null, systematic mutation set PMID:33109726
- VMA4: null, systematic mutation set PMID:33109726
- MRPL10: null, systematic mutation set PMID:33109726
- GSH1: null, classical genetics, increased sensitivity to MCHM; growth is partially rescued by addition of glycine, GSH, N-acetyl cys PMID:41258520
- THI2: null, systematic mutation set PMID:33109726
- OAR1: null, systematic mutation set PMID:33109726
- SPT3: null, systematic mutation set PMID:33109726
- ATP1: null, systematic mutation set PMID:33109726
- PIF1: null, systematic mutation set PMID:33109726
- CKI1 (bifunctional choline kinase/ethanolamine kinase CKI1): null, systematic mutation set PMID:33109726
- SNF12: null, systematic mutation set PMID:33109726
- YJL175W: null, systematic mutation set PMID:33109726
- AKR1: null, systematic mutation set PMID:33109726
- GAP1: null, classical genetics, increased sensitivity to MCHM; growth is partially rescued by addition of glycine, GSH, N-acetyl cys PMID:41258520
- NRG1: null, systematic mutation set PMID:33109726
- MRP7: null, systematic mutation set PMID:33109726
- MRP17: null, systematic mutation set PMID:33109726
- LYS2: null, systematic mutation set PMID:33109726
- RPS21B: null, systematic mutation set PMID:33109726
- ADA2: null, systematic mutation set PMID:33109726
- SNF5: null, systematic mutation set PMID:33109726
- MTG1: null, systematic mutation set PMID:33109726
- BUD13 (Bud13p): null, systematic mutation set PMID:33109726
- DUF1: null, systematic mutation set PMID:33109726
- VMA2: null, classical genetics, sensitivity to MCHM is rescued by treatment with 10 mM glutathione PMID:33109726; null, systematic mutation set PMID:33109726
- ACF2: null, systematic mutation set PMID:33109726
- BUD7: null, systematic mutation set PMID:33109726
- RPL14A: null, systematic mutation set PMID:33109726
- EAP1: null, systematic mutation set PMID:33109726
- PRS3: null, systematic mutation set PMID:33109726
- ATG14: null, systematic mutation set PMID:33109726
- RML2: null, systematic mutation set PMID:33109726
- VMA3: null, classical genetics, sensitivity to MCHM is rescued by treatment with 10 mM glutathione PMID:33109726; null, systematic mutation set PMID:33109726
- CTP1: null, systematic mutation set PMID:33109726
- STP2: null, systematic mutation set PMID:33109726
- NPP1: null, systematic mutation set PMID:33109726
- RDI1: null, systematic mutation set PMID:33109726
- PHO13: null, systematic mutation set PMID:33109726
- PSD2: null, systematic mutation set PMID:33109726
- LRS4: null, systematic mutation set PMID:33109726
- UBP13: null, systematic mutation set PMID:33109726
- AEP1: null, systematic mutation set PMID:33109726
- XRN1: null, systematic mutation set PMID:33109726
- TRP3: null, classical genetics, sensitivity to MCHM is not rescued by additional supplementation of tryptophan, tyrosine, and phenyl PMID:33109726; null, systematic mutation set PMID:33109726
- ATP10: null, systematic mutation set PMID:33109726
